# B cell, Lung, HPV-driven malignancy

Organism: Mus musculus
Source: CellMarker 2.0
Tissue: Lung
Condition: HPV-driven malignancy

Marker genes (1):
- Ptprc (protein tyrosine phosphatase receptor type C): reported as B220; experiment (PMID 30770349)

Cell Ontology: CL:0000236
Papers: ATR inhibition potentiates the radiation induced inflammatory tumor microenvironment. Clinical cancer research : an official journal of the American Association for 2019 (PMID 30770349)
